Alzheimer's disease 3
Homo sapiens, Rat Genome Database disease ontology annotations

An Alzheimer's disease that has material basis in mutation in the presenilin-1 gene (PSEN1) on chromosome 14q24.

Identifier: DOID:0110042
Synonyms: AD3; Alzheimer disease 3; Alzheimer disease 3, early-onset; Alzheimer disease familial 3; Alzheimer disease, familial, type 3; Alzheimer disease, type 3
Parent terms: is a autosomal dominant disease; is a Alzheimer's disease
Child terms with annotated genes: Alzheimer's Disease, Familial, 3, with Spastic Paraparesis (2)
Evidence codes: IAGP association of genotype and phenotype; IEP expression pattern; ISS sequence or structural similarity

Genes annotated directly (3):
- APOE (apolipoprotein E): IAGP from OMIM; IAGP from ClinVar PMID:10432380; IAGP from ClinVar PMID:22949395; 1 more
- KIF5C (kinesin family member 5C): IEP PMID:24569455
- PSEN1 (presenilin 1): IAGP from ClinVar; IAGP from OMIM; IAGP from ClinVar PMID:10090481; 25 more
